Kinase: ACVRL1 (activin A receptor like type 1)
Species: Homo sapiens
Database: KEA3, prePPI library
Content: binding partners predicted by PrePPI

Interacting proteins (628):
JAK1, PODN, IRAK1, INSR, PTPRK, CHEK1, TJP1, MSN, ITGB3, CD151, PYGO2, ANXA3, LAMB1, MAPK7, NRAS, FLNA, MAP4K4, ACTA1, TERF2, KLF4, CER1, ITGB4, MAP3K3, PTGS1, GRB2,
ACTN1, NPR1, ZNF8, VAV1, PRDM16, TGM2, NECTIN1, GIPC1, NOS3, ACTA2, CBLL1, PTPRB, RASA1, TGFBR3, FBLN5, SCNN1B, JUP, MEN1, CUL3, HOXD1, ATM, TGFB1, BAMBI, KLF6, SKI,
SGK1, PDGFB, BMP7, THRA, NTRK3, GDF2, IRAK3, NCK1, MAP3K10, NID2, CHRD, RUNX1T1, AGTR1, LTBP2, ELANE, TNS3, RERG, BMP6, HEPACAM, LAMA3, HGS, ETNK2, SMAD2, BDKRB2, HSPA5,
APOA1, HNF4A, STUB1, BMPR1B, IRS2, CX3CL1, CAMK2D, CSNK2A1, VHL, WWTR1, WT1, CDKN1C, FGF2, ENO1, SHC1, ITGA8, FRMPD2, FYN, EZR, ERBB2, LAMA4, PDGFRA, PTPRG, MADCAM1, ESR1,
STK25, TRIB3, ESPN, NR1H3, SPTBN1, SOCS1, CD2AP, BRAF, MAP3K7, TTK, TP53, CCN1, RB1, NODAL, PLG, TNFRSF1A, TIE1, MPZ, NLGN2, PXN, MAPK1, PAK3, PTK2, INHBB, NEK6,
EMILIN1, BMPR2, PDPK1, GJA5, MSX1, DAB1, MAPK11, GDF6, INHBA, COL17A1, DLC1, FKBP1A, EDN3, SQSTM1, CDH13, ILK, MECOM, FOXF1, PLXNA3, CTNNA1, ROCK1, APBB1, AMOT, ONECUT2, MAP2K6,
RND1, SRF, STAT5B, TGFBI, ROR2, AMHR2, ADAM22, PCSK5, COL5A1, CDKN1A, MTOR, PACSIN2, ACVR2B, FKBP4, SIPA1, ACVR1B, CDKN2C, PRDM1, WFDC1, YWHAQ, F11, TGFBR1, RRAD, PRKCA, FSTL3,
MMRN1, AJUBA, MAPK12, CDH5, SOX18, RAPH1, ELK3, YES1, CSNK2A3, VAV3, BTF3, COL1A2, ALK, PIN1, PROCR, SORBS3, NLK, PDE3B, ITGB5, CDKN2A, PKD1, PARD3, PODXL, SOCS2, ATP5F1B,
ERBB3, VEGFA, PPP1R9B, TEC, RET, GUCY2D, GJA1, HRAS, APOA5, PINK1, APP, PLEC, CTNNB1, ESR2, CDKN2B, MAP2K1, ACTN2, MYLK2, VCL, PTPN11, PIK3CB, UBE2D1, SYK, FOXD1, AKT2,
SMURF1, HOXA7, MAP2K3, LEMD3, FES, MYF5, TGFBRAP1, NCOR2, SMAD9, TNK2, HRH3, SLIT3, CYBA, VWC2, GUCY2F, JUN, PRKACA, NRP1, HDAC2, ITGA6, CCL2, STAT5A, ITGA5, CUL4A, KALRN,
BCL6, LGALS1, COL1A1, FOS, DAB2, GRK2, CCDC80, LATS1, CRYAB, BCL9L, HOXA11, EPHA8, THBS1, TSC2, PARD6B, CCND3, SORBS1, ANTXR1, ADIPOQ, PRSS3, AGTR2, NDNF, PEG10, FGFR2, CXCL12,
SMAD1, GDF10, SOX17, JAK3, FKBP1B, TRIB1, ARHGDIB, MIF, TRIM28, PTEN, CD8A, CDK5, CDK1, PNPLA6, SMAD3, HSPG2, CSK, VASH1, BMP2, LYN, LEFTY2, ZEB1, ZAP70, BCL2, RBPMS,
CSNK1E, SNX6, BMP10, CAV1, RPS6KB1, FGFR1, TGFB1I1, MYH9, ANGPT4, SLC34A2, PHKG2, TAB1, MAPK14, FN1, PRRX1, NR2F2, ITGA4, SOCS3, PAK1, PRKAA1, IL20RA, CDKN2D, NPM1, ONECUT1, TBX5,
ARAF, SRPX2, PACSIN1, DCLK1, POMC, EP300, TSC1, ACE, PAK2, KIT, NUMBL, RGMA, COL26A1, ADAMDEC1, DRD2, PDGFRB, PTGS2, GDF9, EGFR, TRPV4, PPARG, ACER2, TAOK2, STAT1, TERF1,
FXYD5, MAPK3, BMP4, LCK, CITED1, CSNK1D, MUL1, NPR2, DDR2, MAPK4, GDF5, ARHGAP6, TRIP6, RBPJ, NEXN, AKT1, MAP3K1, SYNPO, IGF1R, VEGFC, VCAM1, KLF1, FLT1, TWSG1, CYTIP,
JAK2, RELL2, IGSF1, PTPRM, DAG1, MAP3K5, KNG1, RIPK2, ASPN, ERBB4, SPEG, RRAS, PCDH12, HDAC5, BUB1, SERPINE2, PLEKHA2, VTN, ADAM17, MCC, EDNRB, ITGB1, SLIT2, CCNF, PCSK6,
GREM2, CITED2, SFN, LATS2, NLGN4X, GDF7, HDAC1, ARHGEF2, SP100, SPN, HBEGF, EPB41L5, HMGB2, LIMK1, INPPL1, EFNA1, ING2, IKBKE, ITGB2, FGR, EPHB4, EFEMP2, SH2D2A, MMP14, SMAD7,
GCH1, MAPK8, BTK, EIF2AK2, CCDC85B, NTN1, ABI3, LTBP4, FURIN, TNNI3, SP1, YWHAB, ADNP, LAMA5, SERPINE1, PECAM1, STAT3, XIAP, ANGPT2, H3-4, TLN1, BCAR1, GDF15, RAC1, ROBO4,
SDC4, SIGLEC1, HTRA1, ADRB1, CHRDL1, YWHAE, CDK9, GSK3A, YWHAH, GJA4, CSF1, SOST, ABL1, PKN1, NPPC, APC, MAP3K4, BMPR1A, PTK2B, ENG, CAV3, TSC22D1, DYRK1B, ICAM1, CDK2,
PRKD1, SRC, HSP90AA1, TNS2, TEK, ACTN4, MATK, ECM2, SCUBE1, GSN, WNT1, CSNK2B, LAMC1, CD164, PLAUR, GRAP, GREM1, YWHAZ, CDHR2, VDR, ELAVL1, CCND1, TGFBR2, ARHGDIA, SKOR1,
LIM2, LAMC2, NR1H2, CXADR, GRK5, SPP1, PRKCI, ARHGDIG, CDK6, MAP3K20, TNR, NID1, TLX2, ACVR2A, MIA3, HIPK2, BRCA1, MAP2K7, FSTL1, INPP5D, LTBP3, B4GALNT2, DVL2, WFIKKN2, EPHA2,
TACR1, SEMA3F, CDKL1, MAP3K6, WNK1, MAP3K14, GRB10, FGFR3, ULK1, SNCA, CEBPA, DSCAM, MED12, EGFLAM, ACVR1, PRKCD, UTRN, TNK1, LRRK2, HDAC9, THBD, HDAC7, NCK2, CDK18, CREB1,
BMX, GDF3, NOTCH4, PROX1, GSK3B, ITK, PARD6A, EDN1, GPC3, NOG, DLL4, TP73, ZNF358, ARAP3, NOTCH1, CST3, CCNE1, IL17F, CCL24, PRKCZ, BMPER, MAPK8IP3, PML, AXL, ZFPM2,
STK11, LAMB3, BCAM, TGFB2, TESK2, THY1, RIPK1, CDKN1B, CDK5R1, HDAC6, EGFL7, KRAS, ACTN3, PPP2R1A, PLXND1, ITCH, PRKCQ, DMP1, TYK2, CISH, ARRB2, TPM1, BCL9, VWF, RTN4,
ITGB7, SUMO1, NF2, ADRB2, APOE, GJD3, SMAD4, KDR, HCK, CD36, HOXA13, SMAD6, NISCH, EPHB2, SPTAN1, CCNB1, CDK4, IL10RB, NHERF1, TGFB3, SRPK2, LAMC3, PRKCB, AR, PRKCE,
ACVR1C, HMGB1, RAF1
